coenzyme biosynthetic process
Homo sapiens, Harmonizome dataset GO Biological Process Annotations 2015

The chemical reactions and pathways resulting in the formation of coenzymes, any of various nonprotein organic cofactors that are required, in addition to an enzyme and a substrate, for an enzymatic reaction to proceed. (Gene Ontology, GO_0009108)

Link: http://amigo.geneontology.org/amigo/term/GO:0009108
Set type: biological process

Genes (97):
- ELOVL3 (ELOVL fatty acid elongase 3)
- CYP4F2 (cytochrome P450 family 4 subfamily F member 2)
- GART (phosphoribosylglycinamide formyltransferase, phosphoribosylglycinamide synthetase, phosphoribosylaminoimidazole synthetase)
- MOCOS (molybdenum cofactor sulfurase)
- MLYCD (malonyl-CoA decarboxylase)
- TECR (trans-2,3-enoyl-CoA reductase)
- COQ5 (coenzyme Q5, methyltransferase)
- LIAS (lipoic acid synthetase)
- MOCS3 (molybdenum cofactor synthesis 3)
- ATIC (5-aminoimidazole-4-carboxamide ribonucleotide formyltransferase/IMP cyclohydrolase)
- COQ4 (coenzyme Q4)
- CYP4F12 (cytochrome P450 family 4 subfamily F member 12)
- PCBD1 (pterin-4 alpha-carbinolamine dehydratase 1)
- UBIAD1 (UbiA prenyltransferase domain containing 1)
- FASN (fatty acid synthase)
- MTHFD1L (methylenetetrahydrofolate dehydrogenase (NADP+ dependent) 1 like)
- PTS (6-pyruvoyltetrahydropterin synthase)
- MAT2B (methionine adenosyltransferase 2 non-catalytic beta subunit)
- GCH1 (GTP cyclohydrolase 1)
- ACLY (ATP citrate lyase)
- FDXR (ferredoxin reductase)
- PANK3 (pantothenate kinase 3)
- HAAO (3-hydroxyanthranilate 3,4-dioxygenase)
- ELOVL1 (ELOVL fatty acid elongase 1)
- QPRT (quinolinate phosphoribosyltransferase)
- FLAD1 (flavin adenine dinucleotide synthetase 1)
- PCBD2 (pterin-4 alpha-carbinolamine dehydratase 2)
- ACOT7 (acyl-CoA thioesterase 7)
- ACSS2 (acyl-CoA synthetase short chain family member 2)
- COASY (Coenzyme A synthase)
- DCAKD (dephospho-CoA kinase domain containing)
- DHFR2 (dihydrofolate reductase 2)
- MAT1A (methionine adenosyltransferase 1A)
- PDHA1 (pyruvate dehydrogenase E1 subunit alpha 1)
- PDHB (pyruvate dehydrogenase E1 subunit beta)
- COQ9 (coenzyme Q9)
- AFMID (arylformamidase)
- SPR (sepiapterin reductase)
- COQ8A (coenzyme Q8A)
- ELOVL7 (ELOVL fatty acid elongase 7)
- NAPRT (nicotinate phosphoribosyltransferase)
- MOCS1 (molybdenum cofactor synthesis 1)
- COQ6 (coenzyme Q6, monooxygenase)
- NMRK1 (nicotinamide riboside kinase 1)
- ACACB (acetyl-CoA carboxylase beta)
- MTHFD1 (methylenetetrahydrofolate dehydrogenase, cyclohydrolase and formyltetrahydrofolate synthetase 1)
- ELOVL2 (ELOVL fatty acid elongase 2)
- PANK2 (pantothenate kinase 2)
- ASPDH (aspartate dehydrogenase domain containing)
- PNP (purine nucleoside phosphorylase)
- NFS1 (NFS1 cysteine desulfurase)
- LIPT2 (lipoyl(octanoyl) transferase 2)
- MAT2A (methionine adenosyltransferase 2A)
- NMRK2 (nicotinamide riboside kinase 2)
- RFK (riboflavin kinase)
- NADSYN1 (NAD synthetase 1)
- SLC25A16 (solute carrier family 25 member 16)
- PPCS (phosphopantothenoylcysteine synthetase)
- TPK1 (thiamin pyrophosphokinase 1)
- KMO (kynurenine 3-monooxygenase)
- PANK1 (pantothenate kinase 1)
- FPGS (folylpolyglutamate synthase)
- HSD17B12 (hydroxysteroid 17-beta dehydrogenase 12)
- ACSL6 (acyl-CoA synthetase long chain family member 6)
- PDXK (pyridoxal kinase)
- QDPR (quinoid dihydropteridine reductase)
- SLC25A1 (solute carrier family 25 member 1)
- NMNAT1 (nicotinamide nucleotide adenylyltransferase 1)
- ELOVL6 (ELOVL fatty acid elongase 6)
- ME1 (malic enzyme 1)
- DHFR (dihydrofolate reductase)
- MTHFD2L (methylenetetrahydrofolate dehydrogenase (NADP+ dependent) 2 like)
- NMNAT2 (nicotinamide nucleotide adenylyltransferase 2)
- ELOVL5 (ELOVL fatty acid elongase 5)
- GPHN (gephyrin)
- COQ7 (coenzyme Q7, hydroxylase)
- MOCS2 (molybdenum cofactor synthesis 2)
- NADK (NAD kinase)
- PDSS1 (decaprenyl diphosphate synthase subunit 1)
- PDSS2 (decaprenyl diphosphate synthase subunit 2)
- PPCDC (phosphopantothenoylcysteine decarboxylase)
- NADK2 (NAD kinase 2, mitochondrial)
- ACSL1 (acyl-CoA synthetase long chain family member 1)
- GCDH (glutaryl-CoA dehydrogenase)
- COQ2 (coenzyme Q2, polyprenyltransferase)
- ACACA (acetyl-CoA carboxylase alpha)
- MTHFD2 (methylenetetrahydrofolate dehydrogenase (NADP+ dependent) 2, methenyltetrahydrofolate cyclohydrolase)
- NAMPT (nicotinamide phosphoribosyltransferase)
- PNPO (pyridoxamine 5'-phosphate oxidase)
- KYNU (kynureninase)
- COQ3 (coenzyme Q3, methyltransferase)
- ELOVL4 (ELOVL fatty acid elongase 4)
- ACSS1 (acyl-CoA synthetase short chain family member 1)
- PANK4 (pantothenate kinase 4 (inactive))
- NMNAT3 (nicotinamide nucleotide adenylyltransferase 3)
- ACSL5 (acyl-CoA synthetase long chain family member 5)
- ACSL4 (acyl-CoA synthetase long chain family member 4)
